Gene set: GOCC_CYTOPLASMIC_SIDE_OF_ENDOSOME_MEMBRANE
Species: Mus musculus
Database: MSigDB 2026.2.Mm, GO cellular component
Description: cytoplasmic side of endosome membrane
Exact source: GO:0010009

Members (8):
Snx5, Rab5a, Litaf, Rab21, Cdip1, Stard3, Litafd, Micall1
